microRNA set: ECSIT
Species: Homo sapiens
Database: miEAA, NPInter mature

microRNAs (1):
- hsa-miR-186-3p
